# mmu-miR-7116-5p

Organism: Mus musculus
Source: DIANA-TarBase v9

Targets supported by HITS-CLIP (1):
Lbr
